suppression by virus of host apoptotic process
Homo sapiens, miEAA, miRPathDB GO Biological process mature

microRNAs (2):
hsa-miR-34a-5p hsa-miR-4710
